Compound: Ziprasidone hydrochloride
Species: Homo sapiens
Database: DSigDB
Evidence: text mining of abstracts

Genes named with it (7):
- HTR4 (5-hydroxytryptamine receptor 4): PMID 21109614, 22592505, 23473811, 19164500, 24158007, 19931306
- LEP (leptin): PMID 21049217, 23131879, 23503976, 19931306, 22809901
- CYP2C8 (cytochrome P450 family 2 subfamily C member 8): PMID 23277250, 20830317, 24170642, 21034370, 24206391
- PRL (prolactin): PMID 22447799, 22426471, 23074699, 23417515, 23727135, 20502130
- NNT (nicotinamide nucleotide transhydrogenase): PMID 20586686, 20238348, 21249678, 20091599, 23055416, 21069690
- INS (insulin): PMID 22926006, 22182455, 24568177, 23645236, 18703666, 24666104
- DDR2 (discoidin domain receptor tyrosine kinase 2): PMID 23295003, 23456734, 24158007, 20210726, 21977338, 23237061
